Organism: Homo sapiens
Source: TransmiR v3, ChIP-seq

Level 1: binding at a predicted promoter (8):
hsa-mir-3650, hsa-mir-3976, hsa-mir-4438, hsa-mir-4999, hsa-mir-606, hsa-mir-6074, hsa-mir-640, hsa-mir-6883

Level 2: binding at a promoter supported by high-throughput data (15):
- hsa-mir-3162
- hsa-mir-3677
- hsa-mir-3940
- hsa-mir-4485
- hsa-mir-4727
- hsa-mir-4748
- hsa-mir-5088
- hsa-mir-548aw
- hsa-mir-5692b
- hsa-mir-638
- hsa-mir-6791
- hsa-mir-6793
- hsa-mir-6799
- hsa-mir-769
- hsa-mir-940

Transcription factor: FXR2 (FMR1 autosomal homolog 2)
